Organism: Homo sapiens
Source: Probes & Drugs

Targets (4):
- PIK3CG (phosphatidylinositol-4,5-bisphosphate 3-kinase catalytic subunit gamma): biochemical pActivity 6.88
- PIK3CD (phosphatidylinositol-4,5-bisphosphate 3-kinase catalytic subunit delta): biochemical pActivity 8.15
- PIK3CA (phosphatidylinositol-4,5-bisphosphate 3-kinase catalytic subunit alpha): biochemical pActivity 5.83
- PIK3CB (phosphatidylinositol-4,5-bisphosphate 3-kinase catalytic subunit beta): biochemical pActivity 5.7

Compound: PD134719
